Layer 2-3 Glutamatergic Neuron, Intratelencephalon-Projecting CL0000679
Homo sapiens, Enrichr library Azimuth Cell Types 2021

Set type: marker genes of a cell type
Resource: https://azimuth.hubmapconsortium.org/

Genes (17):
- CA10 (carbonic anhydrase 10 (inactive))
- CBLN2 (cerebellin 2 precursor)
- CNTN5 (contactin 5)
- CUX2 (cut like homeobox 2)
- DAB1 (DAB adaptor protein 1)
- ENC1 (ectodermal-neural cortex 1)
- EPHA6 (EPH receptor A6)
- GNAL (G protein subunit alpha L)
- KIAA1217 (KIAA1217)
- LAMA2 (laminin subunit alpha 2)
- LINC01378 (long independently transcribed non-coding RNA 1378)
- LRRTM4 (leucine rich repeat transmembrane neuronal 4)
- MEIS2 (Meis homeobox 2)
- NECTIN3 (nectin cell adhesion molecule 3)
- PDZD2 (PDZ domain containing 2)
- RASGRF2 (Ras protein specific guanine nucleotide releasing factor 2)
- TAFA1 (TAFA chemokine like family member 1)
